Organism: Homo sapiens
Source: Harmonizome dataset TISSUES Text-mining Tissue Protein Expression Evidence Scores
Set type: tissue
Association: protein-tissue associations from automated text-mining of biomedical literature
Measurement: association by text-mining

Genes (661):
ACE, NPPA, NPPB, MYH6, TNNT2, PLN, GJA1, DNAH8, NOS3, EDN1, TNNI3, REN, ADRB1, ADM, ATP2A2, PKP2, EFS, UBR5, CS, SOD2, SMUG1, MMP2, AGT, PIK3C2A, ALB,
RYR2, EDNRA, KNG1, SCN5A, TTN, GATA4, HAND2, CASP3, MMP9, ADCY2, INS, MB, PLAT, CMA1, AKT1, ADRB2, TBX1, CCN2, COLQ, DSP, KCND3, TGFB1, JUP, CASQ1, CASQ2,
CRP, GJA5, TMEM43, RAMP2, KCNA4, RAMP3, CALCRL, BAX, DMD, KCNA5, IL6, CA5B, SLC50A1, ACTC1, FN1, MEF2C, ETV3, GPX5, ERG, GPX4, GPX1, CAT, IGF1, TNF, MME,
MYH7, DSG2, ISL1, MYL3, SLC35B2, TBX5, NOTCH1, NKX2-5, HMOX1, PDE5A, IGLV2-8, AGTR1, GAPDH, DSC2, KCNQ1, MAPT, HLA-DOB, MYL1, HIF1A, ANXA7, MYL2, TIMP2, ACTB, TIMP4, RAMP1,
TAFAZZIN, ADM2, VEGFA, DNTT, GJC1, ITGB1BP2, TPM1, TBX20, TIMP1, LMNA, ACTG1, CYP11B2, HAND1, GLB1, CAV3, APEH, DECR1, APLNR, ACE2, PYGB, CKM, PYGL, SLC8A1, TH, PYGM,
MLX, JUN, MYBPC3, BLVRA, LDHA, FOS, SELENBP1, MICU2, PTHLH, TXNL4B, KMT2A, PDZK1IP1, NT5E, MMP1, YWHAZ, UTS2, NPR1, LATS2, MGAM, CALCA, NOX4, HK1, PCNA, PFKM, KCNIP2,
G6PD, CYBA, CTF1, EED, ATP2C1, RNASEH2A, KCNJ11, IRX5, CKB, KCNJ2, HCN2, MYSM1, SGCD, IRX4, NPY, RYR1, GUCY2C, MYEF2, HSPA4, KCNA2, AMH, NR3C2, PPARG, IL1B, NPPC,
USO1, SGCA, PHF12, HCN4, KCNE1, HSPA1A, GOT2, CSRNP3, EDN3, KCNJ8, PTH, NPR3, ANKRD1, GRK2, ICAM1, HTRA2, BCL2, VIP, TSPO, SERPINE1, CALM1, SGCB, SPP1, CPB1, PRKAG2,
PPARA, YOD1, EXTL1, DAND5, SPTBN1, TERF2, MCAT, ENTPD6, KCNH2, C1D, TPTE, CALM3, CALM2, RPS6KB1, F2, MMP14, MLC1, SMYD1, ACHE, PDLIM1, IGF1R, CASP8, HBA2, BMPR2, KCNC1,
PTCH1, MAK16, GSR, SMAD2, MOSPD1, TNNI1, ECI1, PPT1, MYL12B, CKMT1B, DBH, SMAD3, NGF, CAV1, FES, CACNA1S, IGLV2-14, YME1L1, PRSS30P, HBA1, LEP, CRIP3, LAX1, DNTTIP2, ITGA2B,
ODC1, ZFPM2, S100A1, PITX1, GRN, MPO, VWF, TAC1, PTH1R, ELP1, NFATC3, TTR, AVP, BCL2L1, POPDC3, RGS18, LSS, IRF6, PRKACB, EXTL3, FRMPD1, KCND2, CDH2, MGA, FGF2,
FXN, GOT1, PNMT, IGLV3-9, PPARGC1A, ANGPT1, CHAT, STAT3, TBX2, LRCH1, ADGRL4, HTR2B, ERBB2, IDH2, MYLK, SLN, GCG, TWF1, ANXA5, CD34, TAGLN, PDE4A, NCBP1, SMAD7, MRGPRE,
TIMP3, JPH2, CCL2, TFEB, IGLV1-51, UTP25, PRB3, KLF10, NDUFA10, ADA, NFATC4, ABCC9, ACTN1, DDA1, TBX18, RDH11, FLT1, CAPZA3, HADH, CXCL12, GAP43, GATA6, NR1D2, HEY2, NRF1,
F9, ADRA1D, GNB3, CSRP3, QDPR, RNF112, RBM20, IRX1, FUT2, PRPSAP1, DMRTA1, IDS, PROM1, MRPL58, MMP8, PHF21A, TP53, MAPK7, CA2, SRC, ARHGAP25, HABP4, PCLAF, ACO2, H1-10,
SDHAF3, IGF2R, MEF2A, EDN2, PKM, EIF3I, NFKB1, MECOM, ARRB1, PKLR, ADGRV1, EXOC2, LATS1, AQP1, PGF, CASP9, CILK1, CCNG1, CAMK2G, FLAD1, MTOR, SCAND2P, GLS2, WWP1, ADORA1,
PKD2L2, CAMK2B, PRDX5, ECE1, SACS, HDAC9, FTL, RRM1, CTNNA3, TNNC2, BDKRB1, SUMF1, ERF, GLS, PRDX2, FTH1, EXT1, TBP, LOX, MON1A, BTNL9, ESM1, GHRL, PGRMC1, KCNJ12,
NOS2, RPL13A, MYH4, MMP13, PPIA, CMYA5, ALPG, ALPL, ALPP, GLRA2, LDHC, FGF10, TRAPPC9, ERBB4, POPDC2, HCN3, SLC16A8, DDAH1, ADCY6, PTPRA, ATP5F1D, VEGFB, ADIPOR1, RETN, APOBEC3F,
COX5A, MMP7, FOXO3, EDNRB, RALA, SMARCD1, PRRC2A, NOX1, CALR, BMP10, BCHE, SAMD8, PTPRN2, FBXO32, LCN2, MOSPD3, IGLV3-19, DGKZ, EDA, LDB3, HCN1, KCNG1, NRG1, PATE1, FGF23,
SLC16A3, KCNB2, GNAQ, MYBPC2, TGFB3, SLC6A11, MPIG6B, NALF2, ACSL1, ERAS, SHF, RHOF, FABP3, ADAR, CD68, DSE, CTH, TAB2, SERPINC1, MSL2, VLDLR, PITX2, RCAN1, PLG, PIDD1,
CKMT2, ABCC8, ESR1, RPL30, RPS5, BNIP3, IL10, RPIA, SMYD2, APEX1, VCL, MMP28, WTIP, SCN4B, GRB2, FRMD6, ADRB3, KCNE2, SGCG, ASXL2, SOD3, GNAS, SLC22A5, SCN3B, APAF1,
CACNA2D1, NOS1, CAST, ADAM12, EPHX2, PPP1R12A, MTHFR, GDF15, UCP3, PGK1, DSC3, MSTN, KLF6, F8, F3, TRIB3, AMY2A, MBTPS1, PPP3CB, LDHB, AMT, CAPNS1, OXSR1, PNMA2, TBXAS1,
CTNNA1, HEXA, MAPK3, AIRE, MAP4, SCUBE3, TBX3, JMJD1C, FOXH1, COL15A1, APEX2, KCNAB1, DCT, WT1, TNC, ST7, CARD16, MESP1, PENK, CHRM2, KCNA1, CSNK2A2, GHSR, EIF2AK3, KCNE5,
POMC, HSP90AA1, AKIP1, SRF, CCND2, MDH2, UTS2R, SLC16A5, MID1, AOC2, SMARCD3, SSNA1, KCNE4, MYOZ2, UTS2B, SLC16A6, CAPN7, BRAP, TTC34, ADO, PKP4, MAVS, CREB3L2, GRAP, SLURP1,
ISL2, PABPC1, ADCYAP1R1, IGLV5-48, TRPC1, F5, FBXO2, SPATA21, MIRLET7E, DAAM1, BET1, SFTPC, ZFYVE1, MNX1, HACD3, SELENOM, MYL11, SP3, ODAM, ACSL3, SLC39A2, DES, SLC16A7, TNNT3, SETD7,
FGF16, IVL, ACVRL1, GZMM, ITPR1, DDAH2, PPA2, RFC5, PRAC1, ADD3, PSMA6, SEMA3A, PXDN, PSMC6, HBD, AFG2A, CRAT, FXYD1, STK38L, MYOM2, DNM2, NODAL, CD36, RPS6KA2, BEST4,
SLC36A4, PDLIM3, MSMB, RFC3, EHD1, NEFH, SRL, SLMAP, NEK4, TK1, PTGIS, HDX, SERPING1, MIR25, APOBEC2, GCHFR, RFC4, SLC16A4, STAB2, GNB1, BMPER, MATN4, TIMM23, TCAP, GDF3,
NOL9, KCNA6, CAPRIN2, UCP2, FGF8, TNXA, TNXB, SLC25A37, PAAF1, SETDB1, BATF2

Gene set: heart ventricle
A chamber of the heart which receives blood from a corresponding atrium and from which blood is forced into the arteries. (BRENDA Tissue and Enzyme Source Ontology, BTO_0000862)
